GO term: microtubule bundle
Species: Macaca mulatta
Database: Gene Ontology annotations
Description: An arrangement of closely apposed microtubules running parallel to each other.
Identifier: GO:0097427
Synonyms: microtubule fascicle
Parent terms: is a cellular anatomical structure; part of cytoskeleton
Child terms with annotated genes: cytoplasmic microtubule bundle (1)
Aspect: cellular component
Evidence codes: IBA biological aspect of ancestor; IEA electronic annotation

Genes annotated directly (5):
- MARK2 (microtubule affinity regulating kinase 2): located in, IEA
- MTCL1 (microtubule crosslinking factor 1): is active in, IBA
- NUMA1 (nuclear mitotic apparatus protein 1): located in, IEA
- TPPP (tubulin polymerization promoting protein): colocalizes with, IEA
- TPPP3 (tubulin polymerization promoting protein family member 3): colocalizes with, IEA
